Organism: Homo sapiens
Source: ChEA3 tissue library, heart
Content: genes co-expressed with the factor in samples of this tissue

Co-expressed genes (300):
LATS1, RAPGEF2, ZSCAN30, SPG11, ZNF776, UBN2, ZNF507, MARCHF6, EMSY, TNRC6A, ATF7IP, KANSL1, TUT4, OGT, TCEANC2, MPDZ, DMTF1, ERC1, SETD2, BTBD7, FOXJ3, WDFY3, ZNF445, CCNT2, ABI2,
MKLN1, NKTR, RBM33, NPHP3, UBE4A, MYSM1, NCOA2, ZNF318, SCAF11, ALS2, HECTD1, ANKRD17, AKAP11, ICE2, NIPBL, TEAD1, CHD6, TNKS, ASH1L, ZNF587, MLH3, DDX6, ICE1, EPC2, BRD10,
ZFX, BICRAL, TNRC6B, CAPN7, RAPGEF6, SON, MLLT10, SOS1, ARFGEF1, MDM4, ZFYVE16, DOP1A, OTUD4, CEP43, AGO3, ARMC8, MTPAP, SEC24B, C8orf44, ZNF562, BDP1, MAP3K2, ITCH, CEP95, ARFGEF2,
KLF12, DYRK1A, ZNF606, SCAF8, STAG1, PIK3R4, KMT5B, CNOT4, JMJD1C, ASXL2, ANGEL2, PCM1, ELF2, MBD5, PURB, BRAF, CHD2, MTRFR, ZNF426, STK3, CDK13, SETX, MRTFB, LCLAT1, ZNF33A,
SPTBN1, PDS5B, VPS54, ZKSCAN8, ZCCHC14, ZDHHC17, ZDHHC15, ZNF429, ZNF623, FAM135A, OGA, RTTN, PAN3, APC, SENP5, SLC60A2, GIGYF2, ZNF431, GK5, MED23, RUFY2, KAT6B, KBTBD2, DGKH, WDR35,
PIK3C3, ATF2, NHLRC3, DICER1, ATAD2B, DDX17, CEP350, ZNF532, ARL10, AFF1, LRRC57, SMC5, RNF19A, SLK, ZFR, RBSN, MYO9A, ZMYM5, KMT2E, RUFY3, RASAL2, MAP4K3, CENPC, AGO4, TRMT10B,
ZNF594, LPP, SENP7, OTULIN, RBM26, NUFIP2, DDHD1, ATE1, ZNF518B, TRPM7, CLK4, ZNF585B, ERCC6L2, ARHGAP21, ULK2, RPL32P3, PHC3, ATP11B, FBXO34, TJP1, TMED8, NCBP1, CDKL5, GPALPP1, BMPR1A,
TBC1D5, MAGI1, ZNF480, ZKSCAN3, ZNF37BP, VPS8, RANBP2, TPP2, VEZF1, SYNJ1, UBXN7, NEK1, LMBR1, ZNF621, INTS2, ALG9, LNPEP, ZNF780B, MPHOSPH9, OTUD3, KIF1B, RBAK, HACE1, ZNF37A, RBM28,
ZNF17, SYNRG, PDZD8, KMT2C, USP8, TTC17, COG3, DDHD2, GUF1, STOX2, DENND4C, RSPH3, TFDP2, MAPK8, NSD3, JMY, ICA1L, NAPB, TENT2, SECISBP2L, GPATCH8, SETDB2, GARRE1, DZIP3, LRCH1,
USP45, PJA2, RELCH, TASOR, RNF38, PCNX1, AHCTF1, NUP98, UBR1, NF1, FNIP1, MED17, REV3L, SNX13, CDKAL1, CNKSR3, LIN54, CDK19, RPRD2, GCFC2, ZNF81, NAA16, MSL2, BLTP1, ZNF224,
TSTD2, PALS1, ZNF407, RNPC3, DRC3, BOD1L1, SLC35D1, KIAA1143, MIA3, IFT172, ZNF333, SPIN1, PIK3CA, GVQW1, ZNF510, STK33, ATXN1, KDM4C, PGBD2, VEZT, RREB1, N4BP1, LRP6, MTR, ZNF451,
RNF111, CLASP1, ZNF619, MTMR9, SZT2, MGAT5, BMPR2, TNRC6C, RP11-437B10.1, SPTAN1, ITSN2, CCDC122, RAB11FIP1P1, N4BP2L2, CAMSAP2, DLC1, IPO8, SPATA6L, U2SURP, UBR5, HELB, CYB5R5, USP25, XIAP, CLN5

Transcription factor: NR2C2 (nuclear receptor subfamily 2 group C member 2)
